Organism: Homo sapiens
Source: Gene Ontology annotations
Aspect: biological process
Evidence codes: IDA direct assay; IEA electronic annotation; ISS sequence or structural similarity

Genes annotated directly (5):
- CAV3 (caveolin 3): involved in, IEA
- CD4 (CD4 molecule): involved in, IEA
- PLCB1 (phospholipase C beta 1): involved in, IEA
- ZC3H12A (zinc finger CCCH-type containing 12A): involved in, ISS; IEA
- ZNF683 (zinc finger protein 683): involved in, IDA PMID:26179882

GO term: cellular response to ionomycin
Any process that results in a change in state or activity of a cell (in terms of movement, secretion, enzyme production, gene expression, etc.) as a result of an ionomycin stimulus.
Identifier: GO:1904637
Parent terms: is a cellular response to ether; is a cellular response to fatty acid; is a response to ionomycin
